Conjunctival hamartoma
Homo sapiens, DisGeNET, all sources

UMLS: C4021849
Class: Disease or Syndrome

Score 0.1 to 0.3 (10):
- AKT1 (AKT serine/threonine kinase 1)
- KRT1 (keratin 1)
- KRT10 (keratin 10)
- PIK3CA (phosphatidylinositol-4,5-bisphosphate 3-kinase catalytic subunit alpha)
- PTEN (phosphatase and tensin homolog)
- SDHB (succinate dehydrogenase complex iron sulfur subunit B)
- SDHC (succinate dehydrogenase complex subunit C)
- SDHD (succinate dehydrogenase complex subunit D)
- SEC23B (SEC23 homolog B, COPII component)
- KLLN (killin, p53 regulated DNA replication inhibitor)
